Organism: Homo sapiens
Source: miEAA, GO Annotations indirect mature

microRNAs (1):
hsa-miR-769-5p

microRNA set: malate synthase activity (GO:0004474)
